# Increased Circulating Thyroxine Level MP:0005477

Organism: Mus musculus
Source: Enrichr library MGI Mammalian Phenotype Level 4 2024
Set type: genes associated with a phenotype
Resource: http://www.informatics.jax.org/

Genes (13):
- Agrp (agouti related neuropeptide)
- Ahcyl1 (S-adenosylhomocysteine hydrolase-like 1)
- Camsap3 (calmodulin regulated spectrin-associated protein family, member 3)
- Dio1 (deiodinase, iodothyronine, type I)
- Dio2 (deiodinase, iodothyronine, type II)
- Gpd2 (glycerol phosphate dehydrogenase 2, mitochondrial)
- Mlec (malectin)
- Ncoa1 (nuclear receptor coactivator 1)
- Skida1 (SKI/DACH domain containing 1)
- Thra (thyroid hormone receptor alpha)
- Thrb (thyroid hormone receptor beta)
- THUMPD3-AS1
- Zmynd11 (zinc finger, MYND domain containing 11)
